microRNA set: endothelial cell proliferation (GO:0001935)
Species: Mus musculus
Database: miEAA, GO Annotations indirect mature

microRNAs (82):
mmu-let-7b-5p, mmu-miR-103-3p, mmu-miR-106a-5p, mmu-miR-122-5p, mmu-miR-124-3p, mmu-miR-126a-3p, mmu-miR-128-3p, mmu-miR-1298-5p, mmu-miR-137-3p, mmu-miR-140-5p, mmu-miR-142a-3p, mmu-miR-143-5p, mmu-miR-146a-5p, mmu-miR-149-5p, mmu-miR-150-5p, mmu-miR-155-5p, mmu-miR-15a-5p, mmu-miR-16-5p, mmu-miR-17-3p, mmu-miR-17-5p, mmu-miR-185-5p, mmu-miR-190a-5p, mmu-miR-1943-5p, mmu-miR-1947-5p, mmu-miR-19b-3p,
mmu-miR-203-3p, mmu-miR-20a-5p, mmu-miR-20b-5p, mmu-miR-212-3p, mmu-miR-216a-5p, mmu-miR-216b-5p, mmu-miR-223-3p, mmu-miR-24-3p, mmu-miR-26a-5p, mmu-miR-290a-5p, mmu-miR-292a-5p, mmu-miR-297a-5p, mmu-miR-29a-3p, mmu-miR-29b-3p, mmu-miR-29c-3p, mmu-miR-301b-3p, mmu-miR-3066-5p, mmu-miR-3071-5p, mmu-miR-3082-3p, mmu-miR-3097-3p, mmu-miR-30e-5p, mmu-miR-31-5p, mmu-miR-3112-5p, mmu-miR-324-3p, mmu-miR-329-3p,
mmu-miR-340-5p, mmu-miR-3473a, mmu-miR-3473c, mmu-miR-3473d, mmu-miR-34b-5p, mmu-miR-362-3p, mmu-miR-370-3p, mmu-miR-376c-3p, mmu-miR-381-3p, mmu-miR-425-5p, mmu-miR-434-3p, mmu-miR-453, mmu-miR-466b-3p, mmu-miR-466c-3p, mmu-miR-466f-3p, mmu-miR-466g, mmu-miR-466i-3p, mmu-miR-466p-3p, mmu-miR-499-5p, mmu-miR-5098, mmu-miR-5119, mmu-miR-539-3p, mmu-miR-541-5p, mmu-miR-674-5p, mmu-miR-712-5p,
mmu-miR-717, mmu-miR-758-3p, mmu-miR-7b-5p, mmu-miR-876-3p, mmu-miR-882, mmu-miR-9-5p, mmu-miR-93-5p
